trans-aconitate 2-methyltransferase activity
Aspergillus nidulans FGSC A4, Gene Ontology annotations

Catalysis of the reaction: S-adenosyl-L-methionine + trans-aconitate = (E)-3-(methoxycarbonyl)pent-2-enedioate + S-adenosyl-L-homocysteine.

Identifier: GO:0030798
Parent terms: is a S-adenosylmethionine-dependent methyltransferase activity
Aspect: molecular function
Evidence codes: IBA biological aspect of ancestor; IEA electronic annotation

Genes annotated directly (1):
- ANIA_10909 (uncharacterized protein): enables, IBA; IEA
